autosomal recessive cutis laxa type 2C
Homo sapiens, GenCC gene-disease validity submissions

Identifier: MONDO:0027462

Genes (1):
- ATP6V1E1 (ATPase H+ transporting V1 subunit E1): limited (autosomal recessive, ClinGen) PMID:26410601 PMID:27023906; strong (autosomal recessive, Labcorp Genetics (formerly Invitae)) PMID:27023906 PMID:28065471; strong (autosomal recessive, G2P) PMID:28065471; strong (autosomal recessive, PanelApp Australia) PMID:27023906 PMID:28065471
